GO term: globus pallidus development
Species: Macaca mulatta
Database: Gene Ontology annotations
Description: The progression of the globus pallidus over time from its initial formation until its mature state. The globus pallidus is one of the basal ganglia involved with control of voluntary movement in the brain.
Identifier: GO:0021759
Synonyms: pallidum development
Parent terms: is a neural nucleus development; part of diencephalon development
Aspect: biological process
Evidence codes: IEA electronic annotation

Genes annotated directly (1):
- NKX2-1 (NK2 homeobox 1): involved in, IEA
